# chidamide

Organism: Homo sapiens
Source: DrugCentral

Targets (7):
- HDAC11 (histone deacetylase 11): inhibitor; pIC50 6.365; enzyme
- HDAC1 (histone deacetylase 1): inhibitor; mechanism of action; pIC50 7.022; enzyme
- HDAC2 (histone deacetylase 2): inhibitor; mechanism of action; pIC50 6.796; enzyme
- NAMPT (nicotinamide phosphoribosyltransferase): pIC50 5.68; enzyme
- HDAC10 (histone deacetylase 10): inhibitor; mechanism of action; pIC50 7.108; enzyme
- HDAC8 (histone deacetylase 8): inhibitor; pIC50 6.135; enzyme
- HDAC3 (histone deacetylase 3): inhibitor; mechanism of action; pIC50 7.174; enzyme
